Organism: Rattus norvegicus
Source: Gene Ontology annotations
Aspect: biological process
Evidence codes: IEA electronic annotation

Genes annotated directly (2):
- Akap6 (A-kinase anchoring protein 6): involved in, IEA
- Amigo1 (adhesion molecule with Ig like domain 1): involved in, IEA

Further genes annotated to more specific terms (120):
P2rx5 Tor2a Cx3cl1 Ntsr1 Mir210 Kcnc2 Xcl1 Kcnc1 G6pd Gimap5 Kcnn4 Wnk1 Kcnq1 Cemip P2ry6 F2r Cxcl11 Fxyd2 Sri Fhl1 Nppa Agtr1a Atp1b1 Fxyd1 Kcnh2
Cacna1d Mir1 Casq1 Ms4a1 Flna P2rx1 Cxcr3 Wnk3 Bdkrb1 Kcnj2 Lcn2 Atp1b3 Kcne5 Cacnb2 Stk39 Ptgdr2 Trpc1 F2rl3 Atp1b2 Fgf14 Rapgef3 Cacnb3 Atpsckmt Kcnip2 Adrb2
Stim1 Ank3 Oprk1 Fxyd6 Thy1 Pdpk1 Plp1 Bmp4 Gper1 Pla2g1b Ffar1 Grin1 Ager Heph Kcne1 Bak1 Drd1 Oga Prss8 Nos1 Gjc2 Cd4 Arf1 Grm6 Ano6
Fxyd3 Gpr39 Scn1b Ifng Ednra Abl1 Gsto1 Ank2 Trdn P2rx4 Dpp6 Edn3 Stimate Rgs7 Akap7 Capn3 Cav1 Trpc3 F2 Akap5 Plcg1 Kcnmb1 Cxcl10 Mir1a-1 Adcyap1r1
Dbi Adrb1 P2rx7 Lhcgr Cxcl9 Bax Npsr1 Il13 Cacna1c Fxyd5 Fxyd7 Wnk4 Fxyd4 Aplnr Fgf13 Mir21 Snca Chp1 Asph Cd19

GO term: positive regulation of cation transmembrane transport
Any process that activates or increases the frequency, rate or extent of cation transmembrane transport.
Identifier: GO:1904064
Synonyms: up regulation of cation transmembrane transport; up-regulation of cation transmembrane transport; upregulation of cation transmembrane transport
Parent terms: is a positive regulation of monoatomic ion transmembrane transport; is a regulation of monoatomic cation transmembrane transport
Regulates: positively regulates monoatomic cation transmembrane transport
Child terms with annotated genes: positive regulation of iron ion transmembrane transport (4); positive regulation of potassium ion transmembrane transport (32); positive regulation of sodium ion transmembrane transport (18); positive regulation of calcium ion transmembrane transport (69); positive regulation of cation channel activity (8)
